Organism: Xenopus tropicalis
Source: Alliance of Genome Resources disease annotations
Evidence codes: IEA electronic annotation

Associated genes (1):
- fdxr (ferredoxin reductase): implicated via orthology, IEA based on FDXR (Hsa)

Disease: auditory neuropathy and optic atrophy
A multiple mitochondrial dysfunctions syndrome characterized by bilateral auditory neuropathy and optic atrophy that has material basis in homozygous or compound heterozygous mutation in the FDXR gene on chromosome 17q25.
Identifier: DOID:0070735
Synonyms: ANOA; AUDITORY NEUROPATHY-OPTIC ATROPHY SYNDROME; FDXR-related condition; MMDS9A; multiple mitochondrial dysfunctions syndrome 9A
Parent terms: is a autosomal recessive disease; is a multiple mitochondrial dysfunctions syndrome; is a vestibulocochlear nerve disease; is a Auditory Neuropathy; is a Hereditary Optic Atrophies
